Copris tripartitus: curated Gene Ontology annotations
Source: UniProt-GOA
Evidence codes: EXP inferred from experiment

extracellular region (cellular component, GO:0005576)
- A9XFZ7 (Defensin coprisin): located in, EXP PMID:23137439
